Disease: nephrotic syndrome, type 3
Species: Homo sapiens
Database: GenCC gene-disease validity submissions
Identifier: MONDO:0012546

Genes (1):
- PLCE1 (phospholipase C epsilon 1): strong (autosomal recessive, Ambry Genetics); definitive (autosomal recessive, ClinGen) PMID:17086182 PMID:17942568; strong (autosomal recessive, Labcorp Genetics (formerly Invitae)) PMID:249224 PMID:249402; definitive (autosomal recessive, G2P) PMID:17086182 PMID:20591883; 2 more
